# protein tyrosine phosphatase activity

Organism: Pseudomonas aeruginosa PAO1
Source: Gene Ontology annotations
Aspect: molecular function
Evidence codes: EXP inferred from experiment; IBA biological aspect of ancestor; IDA direct assay; IEA electronic annotation

Catalysis of the reaction: protein tyrosine phosphate + H2O = protein tyrosine + phosphate.

Genes annotated directly (2):
- ptpA (phosphotyrosine protein phosphatase): enables, IEA; IBA
- tpbA (protein tyrosine phosphatase TpbA): enables, IDA PMID:19543378; EXP PMID:25909591; IEA

Identifier: GO:0004725
Parent terms: is a phosphoprotein phosphatase activity
